Organism: Homo sapiens
Source: Harmonizome dataset CTD Gene-Chemical Interactions
Set type: chemical
Association: gene-chemical associations by manual literature curation
Measurement: association by literature curation

Genes (13):
- AKT1 (AKT serine/threonine kinase 1)
- CXCL2 (C-X-C motif chemokine ligand 2)
- DUSP1 (dual specificity phosphatase 1)
- GSK3B (glycogen synthase kinase 3 beta)
- HMGB1 (high mobility group box 1)
- IL1RN (interleukin 1 receptor antagonist)
- MAPK14 (mitogen-activated protein kinase 14)
- NFKB1 (nuclear factor kappa B subunit 1)
- NFKBIA (NFKB inhibitor alpha)
- NOS2 (nitric oxide synthase 2)
- PTGS2 (prostaglandin-endoperoxide synthase 2)
- RELA (RELA proto-oncogene, NF-kB subunit)
- TNF (tumor necrosis factor)

Gene set: endotoxin, Escherichia coli
Link: http://ctdbase.org/detail.go?type=chem&acc=C044101
